# Pleural Effusion

Organism: Homo sapiens
Source: Harmonizome dataset CTD Gene-Disease Associations
Set type: disease
Association: gene-disease associations by manual literature curation
Measurement: association by literature curation

The presence of an excessive amount of fluid in the pleural cavity. (Human Phenotype Ontology, HP_0002202)

Genes (611):
TNF, ABCB1, IGF1, BAX, CYP3A4, IL6, MPO, ABCG2, TAGLN, GSTM1, GSTP1, IGFBP3, SOD2, BCL2, DDIT3, IL1B, AGT, CASP3, IFNG, CAT, IL4, TGFB1, CCL2, F3, ABCC2,
ALDOA, VEGFA, JUN, BCL2L1, HIF1A, IL10, ATF3, IL1A, S100A9, TP53, HMOX1, GPX1, AKT1, NOS2, CDKN1A, NQO1, ABCC3, TEX261, DKK1, NR3C1, NFKB1, RELA, VCAM1, TNFSF10, RB1,
GCLC, PDE4B, PRL, STAT3, ICAM1, HPGD, NFE2L2, INHBA, SLC2A3, POMC, ALB, CYP1A1, PPARG, EGFR, TAFA5, CTNNB1, CXCL8, TIMP1, PLA2G4A, GSR, G6PD, RGS4, SCD, NPPB, CCNG1,
MCL1, CFLAR, RRM2, KRT8, CCND1, ODC1, DUSP1, GPX3, HGF, FAS, VLDLR, SRGN, MAPK1, UCP2, FABP4, IL12B, RPS6KB1, TNFRSF10B, MMP9, FOXO1, FOS, CASP8, PPARA, PLAU, ABCC4,
NFKBIA, CDKN1C, NOS3, MBP, ABCA1, FKBP5, CTSL, GNAI2, PLTP, ABCB4, HSPA8, PTGS2, GAPDH, IL5, IL18, CEBPD, BNIP3, PRKCE, CLU, FGF2, TNFRSF11B, PARP1, THBS1, ANXA2, COL1A1,
SOD1, XIAP, NES, STAR, PRDX1, MAPK3, NR1I2, IGF2, TRIM63, TH, FASN, HSPA1A, PCNA, COL3A1, POR, FBXO32, RELB, LHB, IL1RN, EGR1, RXRG, CYP1A2, AKT2, CNR1, CRYAB,
CCL3, KCTD12, PCK1, GDNF, IL12A, GCLM, RRAS, PKP2, ATF4, ID2, CPT1A, JAK1, TIMP2, MMP3, ACO2, AKR1C3, ASL, SERPINB2, ABCC1, MMP2, ERBB4, IGFBP2, GFAP, CYP24A1, PLCXD1,
HIGD1A, KLF4, BHLHE40, LIF, TYMS, LSP1, CEBPA, GSK3B, RAMP2, CXCL1, DNAJB9, CITED2, HSPD1, CXCL2, SPP1, EIF2AK3, CSRP3, TNFRSF1A, FSHB, MAP2K1, FOSB, GNAS, SLC2A1, GADD45A, CDKN1B,
CCN2, MMP1, CD36, CYP11A1, MYC, PDK4, OSBPL8, GDF15, LOX, WIPI1, SFRP2, MIF, PRNP, TLR4, CCNB1, GJA1, PPARD, VIM, XDH, PDGFRB, FASLG, BACE1, ACADVL, TEK, CEBPB,
SREBF1, TNFSF11, NOL3, KCNH2, RFC3, S100A8, PRKCB, TIMP3, ADIPOQ, ALDH1A1, ARRDC3, HSD11B2, APP, CASP9, RAC1, LPL, REL, HSPB1, MAP2K2, RAD17, TXN, ASNS, CXCL10, DUSP4, NDRG2,
ANGPTL4, IRS1, IL2, UQCR11, SRXN1, CSF3, CKM, CCNE1, SLC27A2, EDN1, TSPAN4, LBP, MAPK9, PPP1R15A, EGF, EDNRB, KITLG, PIR, DBI, ME1, VDR, UBC, NUPR1, EIF2A, MMP13,
GRB7, WEE1, ABCC6, UGCG, ABCB11, CSF2, XBP1, PFKFB3, MAPK14, TRIB3, PECAM1, ADAMTS1, PLA2G2A, UCP1, CAPN2, UGT1A1, MT1X, EIF4E, BDNF, CAV1, FOSL2, PLG, DDIT4, NR1D1, GATA3,
THBD, IL6ST, NCOA2, COL1A2, MAP2K6, CP, HSPA4, BST2, CYP19A1, SLC22A2, CYP1B1, LPAR2, DDC, ETFDH, PPM1A, TNC, NR4A1, THRSP, HSF1, NPR1, ADRB2, MT2A, BIRC5, KDR, GBP1,
VGF, CCL4, SLC1A2, LDLR, CDKN2D, ORM1, PLIN2, TSC22D3, SYK, OCLN, GSTT1, E2F3, ST3GAL1, NET1, NOX4, DSC2, SLC10A1, MSMO1, NGF, THRA, SLC22A1, PLA1A, CDKN2A, OTC, ELAVL1,
CBR1, SERINC3, JUNB, KCNJ2, DNAJB1, COL9A1, HMGB1, F2R, H2AX, PLAT, PTEN, TOP2A, RBPMS, BAD, ALAS1, SLC22A8, APOE, GPAT3, SPON1, PALLD, KMT2A, LAMC1, NPPA, CYCS, ADORA3,
AVP, EPOR, PDLIM7, SPON2, HRAS, SLC3A2, EGR2, IRF1, PRDX2, TFRC, SPARC, FMO2, ANKRD1, MDK, LGALS3, MIR150, PTPMT1, PKNOX2, NOL6, TGFBR2, MT1G, DEPP1, TFF3, TNFAIP3, CPS1,
GUCY1B1, CRHBP, CASP6, REPIN1, TAC1, GSTA1, CALB1, GATA2, MT1E, ACTG2, RAD51, MCAM, RHOA, EPHX2, BBC3, RGS13, TCIM, ELMOD3, ANGPT1, ARNT, KRT18, ADM, AR, CYBB, POSTN,
SFTPB, TNFSF9, HAS2, CHUK, TGFA, BID, BMAL1, GAMT, DUSP10, IL3, PTGS1, GADD45B, FABP1, SLC7A11, BCL2L11, KEAP1, PPP2CA, GH1, ACSL1, ALAS2, CRH, MXD1, GTPBP1, CCN1, NR1I3,
F2RL1, MAPK10, PML, APOD, AK4, ITGAM, CCND3, ARHGDIA, SOCS1, XRCC5, S100A11, ACOX1, ARHGAP45, IKBKG, PFKP, CDK2, NPY, DBP, ADIPOR2, FN1, HSPA1B, TGFB2, BRCA1, HLA-DRA, FHL1,
ECI1, BAK1, SLCO4C1, MRPS12, HSP90B1, MYH6, DPPA4, HSF2, MXRA7, ELMO1, SGK1, MEF2C, SDC1, AKAP12, RORA, ZEB1, IKBKB, CAPN1, CXCR4, CYP2C9, CCND2, PCBD1, APBB1, SOX13, SLC29A1,
STAT5A, PER1, INS, CREB1, TYMP, PRC1, LCN2, CTSB, SP1, BTG2, HEXB, SELL, COL18A1, C3, CHAC1, IFIT1, TF, CD44, PTGDS, EFNA1, ESR1, EPX, CFB, NME1, S100A10,
CTSD, LEP, SQSTM1, WIPF1, CYP7A1, MMP7, AIFM1, HK2, CXCL12, TAT, HSD17B2, RGS8, HOXA5, KCNAB1, PRKCD, SLC22A7, ACAA2, ATF6, PLCG1, CASP1, CASP7, ABL1, SLC20A1, ADAMTS4, IL13,
PBX2, LZTFL1, TNRC6A, WNT5B, LDHB, SOCS2, ACO1, CHST15, AGPAT2, SAT1, JARID2, MAPK4, SERPINH1, PER2, HADH, ALOX5, MT1A, VAV2, FOXJ1, ETHE1, PLD3, LTF, MYD88, PDK1, BAG3,
CX3CL1, RXRA, HSD17B4, INPP1, GNAT1, LRIG1, BIRC3, MTOR, NDUFS8, FST, PTGES, MYOG, HSPA5, FABP5, PIM1, DNAJA1, CYP2E1, ANK1, CHRNE, CAMK2G, BCAT2, TPI1, CCN4, CPN1, PRPH,
LIMCH1, ARL4C, COLEC12, KLF13, TNFRSF10A, SERPINA1, CCNG2, CXCL5, CYP26A1, CDKN3, SLC22A5

Link: http://ctdbase.org/detail.go?type=disease&acc=MESH:D010996
